Human papillomavirus 148 E7 (gene: E7)
Homo sapiens, Enrichr library Virus-Host PPI P-HIPSTer 2020

Set type: human proteins that interact, or are predicted to interact, with a virus or viral protein
Resource: http://phipster.org/

Genes (31):
ARHGEF4, ATM, BRCA1, CLTCL1, CSNK2A1, DPPA5, EGFR, ELAVL1, ESR1, EZR, FN1, GRB2, ITGA4, KIR3DS1, MSN, PCBP2, RAD23B, RB1, RBL1, RBL2, SMAD3, SQSTM1, SRC, STAT1, STAT3,
SUMO1, SUMO2, TARS1, UBC, UBD, VARS1
